lupus erythematosus
Homo sapiens, Harmonizome dataset DISEASES Experimental Gene-Disease Association Evidence Scores

Set type: disease
Association: gene-disease associations by integrating evidence from experimental studies
Measurement: genetic association by data aggregation from genome-wide association and other genetic association studies

Genes (84):
CFB, TNXB, IKZF1, STAT4, HLA-DQA1, IRF5, GPR19, TET3, TREH, UBE2L3, CD80, ITGAM, RASGRP3, TNFAIP3, HLA-DRB1, BLTP3A, HLA-DQA2, CDKN1B, LRRC18, DRAM1, ETS1, SLC15A4, TNPO3, ITGAX, XKR6,
ARID5B, BLK, PTTG1, PHRF1, FAM167A-AS1, MICB, LOC392787, TNIP1, LYN, PXK, AFF1, ELF1, HIP1, CREBL2, PRDM1, PRR14, TNFSF4, NMNAT2, LINC00208, ATG5, SCUBE1, TNKS, ICA1, PDHX, ZNF689,
JAZF1, CLEC16A, LAMC2, FCGR2A, ATF6B, DDA1, COL25A1, LEF1, NOTCH4, WDFY4, TMTC2, IL10, SLC29A3, NTNG2, MICAL3, GHR, TBL1XR1, SLC1A7, ERG, PTPN22, OSBPL8, BANK1, APOBEC4, RGL1, LYST,
SEZ6L2, SCN10A, NEGR1, OR4A15, TMC2, SLC7A11, NAALADL2, BACH2, NRXN1
